# cellular response to chemokine

Organism: Rattus norvegicus
Source: Gene Ontology annotations
Aspect: biological process
Evidence codes: IDA direct assay; IEA electronic annotation; IEP expression pattern; ISO sequence orthology; ISS sequence or structural similarity

Any process that results in a change in state or activity of a cell (in terms of movement, secretion, enzyme production, gene expression, etc.) as a result of a chemokine stimulus.

Genes annotated directly (10):
- Zc3h12a (zinc finger CCCH type containing 12A): involved in, ISS; IEA; ISO
- Rhoa (ras homolog family member A): involved in, ISS; ISO
- Lox (lysyl oxidase): acts upstream of or within, ISO
- Slc12a2 (solute carrier family 12 member 2): involved in, IEA; ISO
- Sh2b3 (SH2B adaptor protein 3): acts upstream of or within negative effect, ISO
- Dusp1 (dual specificity phosphatase 1): involved in, IEA; ISO
- Grk2 (G protein-coupled receptor kinase 2): involved in, IDA PMID:23221335
- Stk39 (serine threonine kinase 39): involved in, IEA; ISO
- Ripor2 (RHO family interacting cell polarization regulator 2): involved in, ISS; ISO
- Reg1a (regenerating family member 1 alpha): involved in, IEP PMID:11113082

Genes annotated directly: involved in, ISO (8):
- Foxc1 (forkhead box C1)
- Ripor1 (RHO family interacting cell polarization regulator 1)
- Oxsr1 (oxidative stress responsive kinase 1)
- Dock8 (dedicator of cytokinesis 8)
- Lrch1 (leucine rich repeats and calponin homology domain containing 1)
- Ccl21 (C-C motif chemokine ligand 21)
- Wnk1 (WNK lysine deficient protein kinase 1)
- Cxcl12 (C-X-C motif chemokine ligand 12)

Further genes annotated to more specific terms (64):
Ackr1 Ackr2 Ackr3 Ackr4 Arrb2 Ccl1 Ccl11 Ccl12 Ccl19 Ccl2 Ccl24 Ccl3 Ccl4 Ccl5 Ccl6 Ccl7 Ccr1 Ccr10 Ccr1l1 Ccr2 Ccr3 Ccr4 Ccr5 Ccr6 Ccr7
Ccr8 Ccr9 Ccrl2 Cib1 Cx3cl1 Cx3cr1 Cxcl10 Cxcl11 Cxcl13 Cxcl17 Cxcl6 Cxcl9 Cxcr1 Cxcr2 Cxcr3 Cxcr4 Cxcr5 Cxcr6 Entrep1 Gnai1 Gpr25 Gpr35 Gpr75 Jak2 Lyn
Mas1 Mpl Mrgprx1 Mrgprx2 Muc19 Ptk2b Rbm15 Stat5a Tff2 Thpol1 Trem2 Wbp1l Xcl1 Xcr1

Identifier: GO:1990869
Parent terms: is a cellular response to cytokine stimulus; is a response to chemokine
Child terms with annotated genes: chemokine-mediated signaling pathway (71)
